Organism: Homo sapiens
Source: DisGeNET, all sources
Class: Finding

Score 0.1 to 0.3 (16):
- COL4A1 (collagen type IV alpha 1 chain)
- DAG1 (dystroglycan 1)
- FKTN (fukutin)
- LARGE1 (LARGE xylosyl- and glucuronyltransferase 1)
- RXYLT1 (ribitol xylosyltransferase 1)
- POMT1 (protein O-mannosyltransferase 1)
- B4GAT1 (beta-1,4-glucuronyltransferase 1)
- POMT2 (protein O-mannosyltransferase 2)
- INPP5K (inositol polyphosphate-5-phosphatase K)
- POMGNT1 (protein O-linked mannose N-acetylglucosaminyltransferase 1 (beta 1,2-))
- SIL1 (SIL1 nucleotide exchange factor)
- FKRP (fukutin related protein)
- POMK (protein O-mannose kinase)
- POMGNT2 (protein O-linked mannose N-acetylglucosaminyltransferase 2 (beta 1,4-))
- B3GALNT2 (beta-1,3-N-acetylgalactosaminyltransferase 2)
- CRPPA (CDP-L-ribitol pyrophosphorylase A)

Disease: Abnormal aldolase level
UMLS: C4022916
